Aspergillus usamii: curated Gene Ontology annotations
Source: UniProt-GOA
Evidence codes: EXP inferred from experiment

alpha-amylase activity (molecular function, GO:0004556)
- amy (Alpha-amylase): enables, EXP PMID:1368777

extracellular region (cellular component, GO:0005576)
- amy: located in, EXP PMID:1368777
